FNBP4
Homo sapiens, Harmonizome dataset Pathway Commons Protein-Protein Interactions

formin binding protein 4.  (NCBI Entrez Gene Database, 23360)

Link: http://www.ncbi.nlm.nih.gov/gene/23360
Set type: interacting protein
Association: protein-protein associations from low-throughput or high-throughput protein-protein interaction data
Measurement: association by data aggregation

Genes (15):
- CSNK2A1 (casein kinase 2 alpha 1)
- FYN (FYN proto-oncogene, Src family tyrosine kinase)
- HTT (huntingtin)
- ITSN1 (intersectin 1)
- ITSN2 (intersectin 2)
- KHDRBS1 (KH RNA binding domain containing, signal transduction associated 1)
- LBR (lamin B receptor)
- LGR4 (leucine rich repeat containing G protein-coupled receptor 4)
- NRF1 (nuclear respiratory factor 1)
- PLXNA2 (plexin A2)
- PRPF40A (pre-mRNA processing factor 40A)
- SNRPB (small nuclear ribonucleoprotein polypeptides B and B1)
- SUMO2 (small ubiquitin like modifier 2)
- SYNJ1 (synaptojanin 1)
- UBC (ubiquitin C)
